Organism: Homo sapiens
Source: Probes & Drugs

Targets (5):
- BLK (BLK proto-oncogene, Src family tyrosine kinase): inhibitor; biochemical pActivity 8.01
- BMX (BMX non-receptor tyrosine kinase): inhibitor; biochemical pActivity 8.28
- BTK (Bruton tyrosine kinase): inhibitor; biochemical pActivity 8.6
- TEC (tec protein tyrosine kinase): inhibitor; biochemical pActivity 8.24
- YES1 (YES proto-oncogene 1, Src family tyrosine kinase): inhibitor; biochemical pActivity 8.38

Compound: nemtabrutinib
